COL23A1 (Homo sapiens): relations recorded in MSigDB transcription factor motif sets

COL23A1 has its expression controlled by EBF2; OR5I1; POU2F1; SRF.